Organism: Sus scrofa
Source: Gene Ontology annotations
Aspect: biological process
Evidence codes: IEA electronic annotation; ISS sequence or structural similarity

Genes annotated directly (4):
- FOXM1 (forkhead box M1): involved in, IEA
- FOXO1 (forkhead box O1): involved in, IEA
- PPIA (peptidylprolyl isomerase A): involved in, ISS; IEA
- MYC (MYC proto-oncogene, bHLH transcription factor): involved in, ISS

GO term: negative regulation of stress-activated MAPK cascade
Any process that stops, prevents, or reduces the frequency, rate or extent of signal transduction mediated by the stress-activated MAPK cascade.
Identifier: GO:0032873
Synonyms: down regulation of stress-activated MAPK cascade; down-regulation of stress-activated MAPK cascade; downregulation of stress-activated MAPK cascade; negative regulation of p38 MAPK signaling; negative regulation of p38 MAPK signalling; negative regulation of stress-activated MAPK signaling pathway
Parent terms: is a regulation of stress-activated MAPK cascade; is a negative regulation of MAPK cascade; is a negative regulation of stress-activated protein kinase signaling cascade
Regulates: negatively regulates stress-activated MAPK cascade
